Organism: Homo sapiens
Source: DisGeNET, all sources
Class: Disease or Syndrome

Score 0.3 or more (1):
COL18A1

Score 0.1 to 0.3 (16):
- CAPN5 (calpain 5)
- COL2A1 (collagen type II alpha 1 chain)
- VCAN (versican)
- KCNJ13 (potassium inwardly rectifying channel subfamily J member 13)
- ABCA4 (ATP binding cassette subfamily A member 4)
- COL9A1 (collagen type IX alpha 1 chain)
- COL9A2 (collagen type IX alpha 2 chain)
- COL9A3 (collagen type IX alpha 3 chain)
- COL11A1 (collagen type XI alpha 1 chain)
- CTNNB1 (catenin beta 1)
- LRRC32 (leucine rich repeat containing 32)
- LRP5 (LDL receptor related protein 5)
- NR2E3 (nuclear receptor subfamily 2 group E member 3)
- CRB1 (crumbs cell polarity complex component 1)
- TSPAN12 (tetraspanin 12)
- LOXL3 (lysyl oxidase like 3)

Score below 0.1, mostly text-mined (3):
FZD4, FBN1, NDP

Disease: Vitreoretinal degeneration
UMLS: C0344290
